# maternally-inherited diabetes and deafness

Organism: Homo sapiens
Source: GenCC gene-disease validity submissions

Genes (1):
- MT-TL1 (mitochondrially encoded tRNA leucine 1 (UUA/G)): strong (mitochondrial, Genomics England PanelApp)

Identifier: MONDO:0010785
